SELENOI
Homo sapiens, miEAA, miRTarBase mature

microRNAs (61):
hsa-miR-3065-5p hsa-miR-8080 hsa-miR-5582-5p hsa-miR-4269 hsa-miR-5581-3p hsa-miR-3117-5p hsa-miR-6504-3p hsa-miR-5196-5p hsa-miR-195-5p hsa-miR-1260a hsa-miR-4271 hsa-miR-4533 hsa-miR-6856-5p hsa-miR-1324 hsa-miR-579-3p hsa-miR-619-5p hsa-miR-6736-3p hsa-miR-382-3p hsa-miR-1260b hsa-miR-374a-5p hsa-miR-129-5p hsa-miR-496 hsa-miR-7-1-3p hsa-miR-15a-5p hsa-miR-4735-5p
hsa-miR-6780b-5p hsa-miR-3646 hsa-miR-5089-5p hsa-miR-4709-3p hsa-miR-3156-3p hsa-miR-5093 hsa-miR-6512-3p hsa-miR-4775 hsa-miR-7151-3p hsa-miR-30a-5p hsa-miR-582-3p hsa-miR-4267 hsa-miR-6506-5p hsa-miR-875-3p hsa-miR-3660 hsa-miR-6758-5p hsa-miR-4715-3p hsa-miR-4747-5p hsa-miR-7-2-3p hsa-miR-6872-3p hsa-miR-3200-5p hsa-miR-664b-3p hsa-miR-6715b-5p hsa-miR-6719-3p hsa-miR-4526
hsa-miR-5589-3p hsa-miR-590-3p hsa-miR-4438 hsa-miR-6720-5p hsa-miR-6730-3p hsa-miR-15b-5p hsa-miR-188-3p hsa-miR-16-5p hsa-miR-4725-3p hsa-miR-6783-5p hsa-miR-5187-3p
